# mucopolysaccharidosis IVA

Organism: Mus musculus
Source: Alliance of Genome Resources disease annotations
Evidence codes: IEA electronic annotation

A mucopolysaccharidosis IV characterized by intracellular accumulation of keratan sulfate and chondroitin-6-sulfate resulting in short stature, skeletal dysplasia, dental anomalies, and corneal clouding that has material basis in homozygous or compound heterozygous mutation in the GALNS gene on chromosome 16q24.3.

Associated genes (1):
- Galns (galactosamine (N-acetyl)-6-sulfatase): implicated via orthology, IEA based on GALNS (Hsa)

Identifier: DOID:0111391
Synonyms: GALNS deficiencies; GALNS Deficiency; GALNS-RELATED CONDITION; Morquio A Disease; Morquio Syndrome A; MPS4A
Parent terms: is a autosomal recessive disease; is a mucopolysaccharidosis IV
